Organism: Bos taurus
Source: Gene Ontology annotations
Aspect: biological process
Evidence codes: IBA biological aspect of ancestor; IEA electronic annotation; ISS sequence or structural similarity

Genes annotated directly (6):
- SMO (smoothened, frizzled class receptor): involved in, IBA
- NFIB (nuclear factor I B): involved in, ISS
- NELL2 (neural EGFL like 2): involved in, ISS
- ADAM17 (ADAM metallopeptidase domain 17): involved in, IEA
- EPHB2 (EPH receptor B2): involved in, IEA
- ROBO3 (roundabout guidance receptor 3): involved in, IEA

GO term: commissural neuron axon guidance
The process in which the migration of an axon growth cone of a commissural neuron is directed to its target in the brain in response to a combination of attractive and repulsive cues.
Identifier: GO:0071679
Synonyms: commissural neuron axon pathfinding
Parent terms: is a axon guidance
